Organism: Xenopus tropicalis
Source: Gene Ontology annotations
Aspect: molecular function
Evidence codes: IEA electronic annotation

Genes annotated directly (1):
- gde1 (glycerophosphodiester phosphodiesterase 1): enables, IEA

GO term: glycerophosphoinositol glycerophosphodiesterase activity
Catalysis of the reaction: 1-(sn-glycero-3-phospho)-1D-myo-inositol + H2O = sn-glycerol 3-phosphate + myo-inositol + H+.
Identifier: GO:0047395
Parent terms: is a phosphoric diester hydrolase activity
